Relations of Homo sapiens TMEM30A in curated interaction databases, through Pathway Commons

TMEM30A interacts with ACVR1B (BioGRID) [PMID 26186194]; ACVR2B (IntAct/BioGRID) [PMID 26186194, 28514442, 33961781]; ADGRL1 (BioGRID) [PMID 26186194]; ADPGK (BioGRID) [PMID 33961781]; ANTXR1 (IntAct/BioGRID) [PMID 28514442, 33961781]; APOL2 (BioGRID) [PMID 26186194, 33961781]; APP (IntAct/BioGRID) [PMID 26186194, 26960425, 28514442, 30086173, 33961781]; ASIC4 (BioGRID) [PMID 33961781]; ATP10A (IntAct) [PMID 25947375, 31571211]; ATP10B (IntAct) [PMID 25947375, 32172343]; ATP10D (IntAct) [PMID 25947375]; ATP11A (IntAct/BioGRID) [PMID 21914794, 25947375, 31571211, 33961781]; ATP11B (IntAct/BioGRID) [PMID 21914794, 31571211]; ATP11C (IntAct/BioGRID) [PMID 21914794, 31571211, 33961781]; ATP1B4 (BioGRID) [PMID 33961781]; ATP8A1 (IntAct/BioGRID) [PMID 20947505, 21914794, 23269685, 31416931]; ATP8A2 (IntAct) [PMID 20947505]; ATP8B1 (IntAct/BioGRID) [PMID 19731236, 20947505, 21914794, 25947375]; ATP8B2 (IntAct) [PMID 20947505]; ATP8B4 (IntAct) [PMID 20947505]; ATXN1 (IntAct) [PMID 32814053]; BACE2 (IntAct/BioGRID) [PMID 26186194, 28514442, 33961781]; BNIP3 (BioGRID) [PMID 26186194, 33961781]; BRICD5 (BioGRID) [PMID 33961781]; BTNL2 (BioGRID) [PMID 33961781].
TMEM30A interacts with CANX (IntAct/BioGRID) [PMID 29568061, 35271311]; CD1A (BioGRID) [PMID 33961781]; CD1B (BioGRID) [PMID 33961781]; CD1E (IntAct/BioGRID) [PMID 28514442]; CD3E (BioGRID) [PMID 33961781]; CD70 (BioGRID) [PMID 33961781]; CD81 (IntAct) [PMID 32900848]; CEACAM21 (BioGRID) [PMID 33961781]; CFTR (IntAct) [PMID 36012204]; CGRRF1 (IntAct/BioGRID) [PMID 26186194, 28514442, 33961781]; CHRNA5 (IntAct/BioGRID) [PMID 26186194, 28514442, 33961781]; CHRNE (BioGRID) [PMID 33961781]; CLCC1 (BioGRID) [PMID 26186194]; CLEC2B (BioGRID) [PMID 33961781]; CLEC2D (BioGRID) [PMID 33961781]; CLEC4D (BioGRID) [PMID 34709727]; CLEC4E (BioGRID) [PMID 33961781]; CLGN (BioGRID) [PMID 33961781]; CNNM1 (IntAct/BioGRID) [PMID 28514442, 33961781]; CYB5R1 (IntAct/BioGRID) [PMID 28514442, 33961781]; DCT (BioGRID) [PMID 33961781]; DHFR2 (BioGRID) [PMID 33961781]; DHRS7 (IntAct/BioGRID) [PMID 26186194, 28514442, 33961781]; DNAJB9 (BioGRID) [PMID 26186194]; DNAJC16 (BioGRID) [PMID 26186194].
TMEM30A interacts with DPP4 (BioGRID) [PMID 34709727]; DUOXA2 (BioGRID) [PMID 33961781]; ECEL1 (BioGRID) [PMID 33961781]; EDEM2 (IntAct/BioGRID) [PMID 26186194, 28514442, 33961781]; ELAVL1 (BioGRID) [PMID 19322201]; EPHA7 (BioGRID) [PMID 26186194]; EPHX1 (IntAct/BioGRID) [PMID 26186194, 28514442]; FAM131B (BioGRID) [PMID 26186194, 28514442, 33961781]; GLB1L2 (BioGRID) [PMID 26186194]; GP9 (BioGRID) [PMID 33961781]; GPC6 (BioGRID) [PMID 26186194]; GPR182 (IntAct/BioGRID) [PMID 28298427]; GRAMD1A (IntAct/BioGRID) [PMID 26186194, 28514442, 33961781]; HLA-B (IntAct/BioGRID) [PMID 28514442, 33961781]; HLA-C (IntAct/BioGRID) [PMID 26186194, 28514442, 33961781]; HLA-DPA1 (BioGRID) [PMID 33961781]; HLA-DQB1 (BioGRID) [PMID 33961781]; HLA-F (BioGRID) [PMID 33961781]; HLA-G (BioGRID) [PMID 33961781]; HMGCR (BioGRID) [PMID 26186194]; HNF4A (BIND) [PMID 14988562]; HNRNPH1 (BioGRID) [PMID 26760575]; HTR3C (BioGRID) [PMID 26186194]; HTT (IntAct) [PMID 32814053]; IGSF8 (BioGRID) [PMID 33961781].
TMEM30A interacts with IL20RB (BioGRID) [PMID 33961781]; IL27RA (BioGRID) [PMID 33961781]; INS (BioGRID) [PMID 32457219]; ITGAD (BioGRID) [PMID 33961781]; KLRG2 (BioGRID) [PMID 33961781]; LMF1 (BioGRID) [PMID 26186194]; LSR (IntAct/BioGRID) [PMID 26186194, 28514442, 33961781]; MAL (IntAct/BioGRID) [PMID 32296183]; MKRN2 (BioGRID) [PMID 32460013]; MR1 (IntAct/BioGRID) [PMID 26186194, 28514442, 33961781]; MTARC1 (IntAct/BioGRID) [PMID 26186194, 28514442, 33961781]; NETO2 (BioGRID) [PMID 26186194]; NPC1 (BioGRID) [PMID 33144569]; NPDC1 (BioGRID) [PMID 33961781]; NRP1 (BioGRID) [PMID 26186194, 34709727]; NSDHL (BioGRID) [PMID 26186194, 33961781]; OGT (BioGRID) [PMID 32994395]; P4HA1 (BioGRID) [PMID 31536960]; PCDHA9 (BioGRID) [PMID 33961781]; PCDHB3 (BioGRID) [PMID 33961781]; PLD3 (BioGRID) [PMID 35007762]; PMAIP1 (BioGRID) [PMID 32913203]; PON2 (IntAct/BioGRID) [PMID 26186194, 28514442, 33961781]; PRXL2A (IntAct/BioGRID) [PMID 28514442, 33961781]; PSEN1 (BioGRID) [PMID 31536960].
TMEM30A interacts with RNF149 (IntAct/BioGRID) [PMID 26186194, 28514442, 33961781]; RNF4 (BioGRID) [PMID 29180619]; RYK (BioGRID) [PMID 33961781]; SARAF (IntAct/BioGRID) [PMID 26186194, 28514442, 33961781]; SCN3B (BioGRID) [PMID 33961781]; SDF2L1 (BioGRID) [PMID 33961781]; SEC11C (IntAct/BioGRID) [PMID 26186194, 28514442, 33961781]; SEMA4C (BioGRID) [PMID 26186194]; SFTPC (BioGRID) [PMID 33961781]; SGCA (BioGRID) [PMID 33961781]; SIAE (BioGRID) [PMID 26186194]; SMPD2 (IntAct/BioGRID) [PMID 26186194, 28514442, 33961781]; SPACA1 (BioGRID) [PMID 33961781]; SPP1 (BioGRID) [PMID 22779921]; STK17B (IntAct/BioGRID) [PMID 26186194, 28514442]; TEX264 (IntAct/BioGRID) [PMID 26186194, 28514442, 33961781]; TGOLN2 (BioGRID) [PMID 35696571]; TLCD2 (BioGRID) [PMID 26186194, 33961781]; TMED3 (IntAct/BioGRID) [PMID 26186194, 28514442, 33961781]; TMED7 (IntAct/BioGRID) [PMID 26186194, 28514442, 33961781]; TMEM106A (BioGRID) [PMID 33961781]; TMEM106B (BioGRID) [PMID 33545068]; TMEM17 (IntAct/BioGRID) [PMID 26638075]; TMEM30B (IntAct/BioGRID) [PMID 28514442, 33961781]; TMEM59 (BioGRID) [PMID 26186194, 33961781].
TMEM30A interacts with TMEM67 (IntAct/BioGRID) [PMID 28514442]; TMPPE (IntAct/BioGRID) [PMID 26186194, 28514442]; TMPRSS11B (BioGRID) [PMID 34709727]; TMPRSS4 (BioGRID) [PMID 34709727]; TMX4 (IntAct/BioGRID) [PMID 28514442, 33961781]; TNFSF14 (BioGRID) [PMID 33961781]; TNFSF18 (BioGRID) [PMID 33961781]; TRIM54 (BioGRID) [PMID 31391242]; TRIM67 (BioGRID) [PMID 36215168]; UNK (BioGRID) [PMID 25737280]; UPK3BL1 (IntAct/BioGRID) [PMID 26186194, 28514442, 33961781]; VAMP3 (BioGRID) [PMID 35271311]; VIRMA (BioGRID) [PMID 29507755].
TMEM30A is in a complex with ATP10A (IntAct) [PMID 14681455, 20961850, 25947375, 26567335, 27458383, 30509129 and 1 more]; ATP10B (IntAct) [PMID 14681455, 20961850, 25947375, 26567335, 27458383, 30509129 and 1 more]; ATP10D (IntAct) [PMID 14681455, 20961850, 25947375, 26567335, 27458383, 30509129 and 1 more]; ATP11A (IntAct) [PMID 14681455, 20961850, 25315773, 26567335, 27458383, 30509129]; ATP11B (IntAct) [PMID 14681455, 20961850, 25315773, 25947375, 26567335, 27458383 and 2 more]; ATP11C (IntAct) [PMID 14681455, 20961850, 21914794, 25315773, 26567335, 27458383 and 1 more]; ATP8A1 (IntAct) [PMID 14681455, 20961850, 25315773, 26567335, 27458383, 30509129 and 1 more]; ATP8A2 (IntAct) [PMID 14681455, 20947505, 20961850, 21454556, 25315773, 26567335 and 1 more]; ATP8B1 (IntAct) [PMID 14681455, 20961850, 25315773, 26567335, 27458383, 30509129]; ATP8B2 (IntAct) [PMID 14681455, 20961850, 25315773, 26567335, 27458383, 30509129]; ATP8B3 (IntAct) [PMID 14681455, 20961850, 25315773, 26567335, 27458383, 30509129]; ATP8B4 (IntAct) [PMID 14681455, 20961850, 25315773, 26567335, 27458383, 30509129].